GO0016056 rhodopsin mediated signaling pathway
Mus musculus, miEAA, miRWalk GO mature

microRNAs (1):
- mmu-miR-708-5p
